Klf15 (Kruppel-like transcription factor 15)
Mus musculus, DoRothEA, low-confidence levels D and E

Confidence scale: A (highest, curated) to E (lowest, predicted from motifs or co-expression)

Confidence E, negative mode of regulation (2):
- Rbp3 (retinol binding protein 3, interstitial)
- Rho (rhodopsin)

Confidence E, positive mode of regulation (731):
Lmod1, Adipor2, Thy1, Rpgr, Axin2, Tfcp2l1, Zfp467, Tagln2, Idh1, Per1, Col1a1, Serpina3k, Zfand5, Cd200, Ypel1, Klhl26, Yes1, Entpd8, Pmm1, Tceal6, Rasgrp2, Abat, Slc16a12, Aldh18a1, Slc25a38,
Popdc2, Slc25a18, Echdc3, Alox8, Abitram, Fbxo31, Mpst, Kctd1, Rgs16, Samd14, Plxnb1, Greb1l, Tmem253, Lrp5, Irs2, Id2, Efhd1, Chpt1, Zfp90, Ptgis, Ppp1r1b, Lsp1, Hivep1, Nnmt, Marchf10,
Tmem150a, Pik3r1, Taf1, Ppm1b, Susd5, Aldh1l1, Serpina3n, Grid1, Hoga1, Pgm2, Dcxr, Sec22c, Cst5, Ptprm, Tnk2, Hif3a, Mllt3, Atf1, Sun2, Il4i1, Otud7a, Prdx6, Tmem86a, Cryab, Hnrnpf,
Fibin, Igdcc4, 2300009A05Rik, Slc45a1, Zfhx3, Asl, Chka, Slc19a2, Rab7b, Cryl1, Tub, Anks1, Coq10a, Ceacam14, Palm, Psme2b, Bdh1, Ppp1cb, Il33, Rigi, Tmem39b, Alpl, Ang2, Mta2, Cebpd,
Rnf103, Rgs3, Akap12, Cdc6, Flvcr2, Psg29, Psg19, Nid1, Psg21, Timp4, Slc22a6, Psg20, Plxnb2, Fscn1, Wnt7a, Agtr1b, Tmem63b, Foxc1, Sh3pxd2b, Ndrg2, Lamb1, Runx1, Cyp4b1, Tmem204, Nfkbie,
Carmil1, Fkbp14, Plau, Abhd6, Ca12, Kat8, Psg25, Polr2j, Trappc2l, Olfm2, Coq8a, Rasd1, Pnmt, Rcan1, Trp53inp2, Ubap1, Ccn5, F3, Ston1, Jmjd6, Fgd4, Cmtr2, Usp3, Dock5, Tspyl2,
Ceacam5, Mccc1, Serpina3m, Apod, Zfp106, Vstm2b, Avl9, Adgrg3, Lin52, Fam107a, Sox4, Maoa, Septin9, Aipl1, Col6a1, Afmid, Bckdha, Stc2, Rgr, Arid3a, Cth, Nudt16l2, Tcaf1, Mertk, Mknk2,
Magea4, Pkia, Klhl21, Relb, Pbx2, Ceacam13, Clec4e, Hp, Clcnkb, Hagh, Sema4g, Kcnb1, Magea8, Bcl6, Cpm, Wdr47, Enpp1, Foxs1, Adh1, Adh5, Med13l, Clmn, Mdga2, Usf2, Senp2,
Dbt, Dhtkd1, Eeig2, Qtman, Gcdh, Glul, Bmal1, Amotl2, Psg26, Hdc, Epc1, Frs3, Rab11fip1, Psg27, Mmgt1, Kidins220, Smim3, Gpr68, Nova2, Npr1, Bcar1, Fmc1, Trim13, Atg2a, Pde4a,
Hgf, Arsi, Wasf2, Reps2, Sparcl1, Prdm11, Mfge8, Adi1, Ccl12, Rnf10, Wdr81, Pxmp2, Sfn, Slc7a6, Tox2, Kdm4b, Tceal3, Sphk2, Tnfsf13b, Wasf3, Lama2, Serpina3j, Zbtb44, Samhd1, Tmt1a3,
Cobl, Serpina3i, Plpp2, Gas6, Jazf1, Psg23, Tgif2, Nexn, Sash1, Crabp2, Adarb2, Armc12, Marchf9, Magea3, Apcdd1, Sik1, Mtarc1, Galnt15, Aox1, Nfatc2, Ip6k3, Stambpl1, Foxo3, Tsc22d3, Tldc2,
Mt2, Ccnb1ip1, Hs3st2, Ghr, Eif2b3, D630045J12Rik, Susd2, Bcat2, Szrd1, Deptor, Methig1, Pea15a, Insr, Adss1, Otulinl, Xab2, Uchl3, Abca6, Nudt16, Psg16, Lamc1, Prelp, Ece1, Rere, Gse1,
Wars1, Chrd, Lrrc8a, Tob2, Gnmt, Afdn, Lif, Ldhd, Kcnq4, Zfp771, Ubqln4, Gabarapl1, Serpina3b, Sgf29, Tacc1, Helz2, Rapgef3, Gabbr1, Camkk1, Agtr1a, Rai2, Klhl25, Nrep, Txnip, Rnase4,
Fzd5, Slc16a14, Mccc2, Ccdc69, Pde2a, Pdgfa, Mlycd, Tmem213, Psme2, Vit, Lsm5, Paox, Serpina3a, Card10, Lmbr1, Cnr1, Dio3, Auts2, F8a, Serpina3g, Ybx2, Hcn2, Arhgap10, Mettl23, Nckipsd,
Cmas, Slc29a4, Tmem192, Cachd1, Tnfaip6, Cd163, Cfap410, Znrf3, Gpihbp1, Tmigd3, Etnk2, Psg17, Ceacam11, Cyria, Serpina3c, Phyhd1, Rgcc, Mcoln2, Serping1, Tceal5, Nptx2, Dock10, Srpx, Itpk1, Phlda2,
Magea6, Acsm3, Magee1, Spsb1, Arhgef1, Adra2c, Prx, Hyal1, Eif4e3, Ppp1r26, Eif4ebp2, Ergic1, Fbxo32, Gpd1l, Rab5if, Crlf2, Lpl, Cxcl10, Prkag2, Prodh, Lcn10, Barx1, Dclk2, Ppp1r15b, Pafah1b1,
Cxxc5, Rab11fip4, Maneal, Ufsp1, Adhfe1, Hes1, Shb, Foxo1, Tcf7l2, Grina, Lzts1, Nadk, Lrrc51, Lmo3, Fkbp5, Tapbp, Slc7a8, Acacb, Spire1, Bhlhe41, Sfxn2, Magea10, Best1, Wdr45b, Folh1,
Slc66a2, Cacng4, Popdc1, Neurl1a, Pten, Pid1, Spin1, Cstf3, Rxra, Armcx6, Hmox2, Calcoco2, Myadm, Macir, Ebf2, Fgf17, Scn7a, Ap2a1, Cited2, Tceal1, Azgp1, Hrh1, Zbtb18, Cd276, Hacd1,
Alkal2, Rbm10, Tjp2, Maf1, Ang4, Abcd1, Ang, Msantd3, Plin2, Mxd4, Ttll12, Dio2, Zbtb21, Ralgps1, Acadl, Srebf1, Psg22, Enpp2, Jcad, Pabir2, Serpinf2, Tle5, Stat5a, Ube4b, Cacna1a,
Tmt1a, Bcap31, Numa1, Neto1, Eml4, Ccndbp1, Ahcy, Abhd12, C030006K11Rik, Usp53, Fgf11, Lims2, Dchs1, Bak1, Ang5, Agfg2, Rassf4, Errfi1, Fa2h, Zswim9, Gcat, Ankrd33b, Cbs, S1pr5, Spock1,
Ccdc12, Cyrib, Rab2a, Ccnd3, Rasgrp1, Gpx3, Micu3, Map3k3, Elp1, Mapkapk2, Mmut, Fxr1, Actn1, Ppara, Serpina3f, Magea1, Mug1, Urm1, Ttc38, Lsm14b, Lrrc4, Plekhf1, Aass, Usf3, Adamts15,
Tmt1a2, Zfp28, Asb13, Klhl10, Ang6, Ptprg, Usp34, Tdo2, Nfkb2, Clcnka, Spon2, Magea14, Ikbke, Tppp3, Diras1, Khk, Hunk, Sema5a, Vwf, Tgfbr3, Galnt17, Gmpr, Adra1b, Scgn, Slc10a3,
Ceacam3, Pwwp3b, Stx6, Cdo1, Tnnt1, Jade1, Izumo4, Lzts3, Fzd7, Wdr19, Lcn6, Mphosph6, Oas3, Pcyt2, Uchl4, Mtmr14, Msi2, Sort1, Tmem132c, Inpp5k, 2010003K11Rik, Tnfsf15, Ccnt2, Det1, Oaf,
Pabir3, Lifr, Irf1, Serpinf1, Aldh6a1, Eva1c, Btg4, Arrdc2, Lrrc55, Aplnr, Nr2f1, Naa10, Tln2, Atoh8, Ctdsp1, Rgs4, Tmem120a, Rcl1, S100a16, Pbx3, Prdx6b, Klf13, Ascc1, Zbtb16, Lamtor2,
Gcnt3, Mamdc2, H2aj, Ptprj, Mef2d, Klhl36, Tspan14, Egfr, Prxl2a, Kcnq2, Ceacam12, Pink1, Pde10a, Castor1, Fam53a, Hk1, Tns2, Psg18, Epb41l5, Akap13, Wnt4, Ccl8, Hecw1, Tmem229a, Wrnip1,
Ggt1, Mxi1, Igsf8, Sybu, Fgf22, Napa, Tfeb, Fmo1, Ier3, Ash1l, Ptpn13, Fhad1, Espn, Mid1ip1, Casp1, Pik3c2b, Fzd2, Sh3bp1, Stat1, Akt2, Ripor3, Magea9, Tlcd3b, Eola1, Magea2,
Sox9, Zbed3, Celf2, Nipsnap3b, Oaz2, Pnpla2, Slc1a3, Ddit4l, Fbxl16, Fgf3, Pkdcc, Rtn1, Gpn3, Sytl4, Bhlhe40, Zhx3, Rab11fip5, Mocs1, Fstl3, Tex101, Rasl10b, Cebpb, Ext1, Timp3, Ube2q2,
Klf9, Cst3, Rps6ka2, Nrtn, Ubp1, Sri, Mavs, Olah, Tbc1d7, Il7, Mpp3, Loxl4, Pard3, Itga10, Bnip3, Cdkn1c, Tpst2, Slc29a3, Wdr72, Tgfb3, Psg28, Iqcb1, Lmo4, Mrpl14, Mug2,
Itga2, Dnajb5, Grm4, Coro6, Septin6, Chst7, Pdk4, C1rl, Lpar3, Ostf1, Wnk3, Msrb1, Bend6, Eif4ebp3, Zbtb22, Magea5, Adamts14, Osbpl10, Smtnl2, Tle1, Cavin2, Sesn1, Tspan9, Tmtc1, Kremen2,
Tent4b, Hrc, Iglon5, Cd151, Irak3, Vxn
